# L-fucose catabolic process

Organism: Homo sapiens
Source: Gene Ontology annotations
Aspect: biological process
Evidence codes: IDA direct assay; NAS non-traceable author statement

The chemical reactions and pathways resulting in the breakdown of L-fucose (6-deoxy-Lgalactose).

Genes annotated directly (10):
- HSD17B14 (hydroxysteroid 17-beta dehydrogenase 14): involved in, IDA PMID:38944119
- POFUT3 (protein O-fucosyltransferase 3): involved in, NAS PMID:11698403
- FUT5 (fucosyltransferase 5): involved in, NAS PMID:11698403
- FUT6 (fucosyltransferase 6): involved in, NAS PMID:11698403
- FUT2 (fucosyltransferase 2 (H blood group)): involved in, NAS PMID:11698403
- FUT1 (fucosyltransferase 1 (H blood group)): involved in, NAS PMID:11698403
- FUT8 (fucosyltransferase 8): involved in, NAS PMID:11698403
- FUT4 (fucosyltransferase 4): involved in, NAS PMID:11698403
- FUT9 (fucosyltransferase 9): involved in, NAS PMID:11698403
- FUT7 (fucosyltransferase 7): involved in, NAS PMID:11698403

Identifier: GO:0042355
Synonyms: L-fucose breakdown; L-fucose catabolism; L-fucose degradation
Parent terms: is a hexose catabolic process; is a L-fucose metabolic process
